mating type switching
Schizosaccharomyces pombe, Gene Ontology annotations

The conversion of a single-cell organism from one mating type to another by the precise replacement of a DNA sequence at the expressed mating type locus with a copy of a sequence from a donor locus.

Identifier: GO:0007533
Parent terms: is a mating type determination; is a reproductive process in single-celled organism
Child terms with annotated genes: gene conversion at mating-type locus (16); donor selection (9); mating-type locus imprinting (5)
Aspect: biological process
Evidence codes: IDA direct assay; IGI genetic interaction; IMP mutant phenotype

Genes annotated directly (9):
- msc1 (Swr1 complex histone demethylase subunit Msc1): involved in, IMP PMID:19164572
- rad16 (DNA repair endonuclease XPF): involved in, IMP PMID:2598273
- rad51 (RecA family recombinase RAD51): involved in, IGI with swi5 PMID:14663140
- rad52 (DNA recombination mediator Rad52 (previously Rad22)): involved in, IMP PMID:2598273; IMP PMID:8290356
- rad57 (DNA recombination mediator, RecA family ATPase Rad57/Rhp57): involved in, IMP PMID:18388861
- swi10 (DNA repair endonuclease non-catalytic (ERCC1) subunit Swi10): involved in, IMP PMID:2598273
- swi2 (DNA recombination mediator Swi2): involved in, IDA PMID:14663140
- swi5 (protein Swi5): involved in, IDA PMID:14663140; IMP PMID:2598273
- swi6 (heterochromatin (HP1) family chromodomain protein Swi6): involved in, IMP PMID:1620099

Shown not to apply (1):
- sfr1 (DNA recombination mediator Sfr1): involved in, IMP PMID:14663140

Complexes and other annotated entities (1):
- SWI5-SWI2 mating-type switching complex: involved in, IDA PMID:14663140

Further genes annotated to more specific terms (21):
brl1, brl2, cbp1, cdc23, ctp1, lsd1, lsd2, msh2, msh3, pof3, pol1, pxd1, rad50, rad54, rhp6, rtf1, sap1, set1, shf1, swi1, swi3
